Transcription factor: PRDM2 (PR/SET domain 2)
Species: Homo sapiens
Database: ChEA3 tissue library, urinary
Content: genes co-expressed with the factor in samples of this tissue

Co-expressed genes (299):
CD96, SATB1, AKAP13, EP300, TET2, SETD2, KMT2E, ELK4, RP11-274B21.1, RAB11FIP1P1, MARF1, LYST, ATXN7, USF3, TCP11L2, ASH1L, HIVEP1, CBLB, MTCO1P11, SOS1, ERN1, CLEC2D, KLF3, CNOT6L, ETV6,
AAK1, SYNRG, PRRC2C, KMT2A, RP11-454F8.2, RC3H1, RP11-792A8.3, CAP2P1, KMT2C, FRYL, PARP8, LRRC18, INO80D, REL, SEC24B, RP11-82O19.2, RP11-393I2.2, GCSAML, YWHAQP6, HIVEP2, BAZ2B, RP11-147I3.1, KCNA3, KLF3P1, CHD2,
RP1-21O18.3, SIDT1, ATF7IP, WIPF1, MRPL53P1, MAML3, KDM3A, QRSL1P3, CTD-2370N5.3, RP11-470B22.1, BICRAL, ITSN2, ZNF292, PRG4, USP3, PTPRC, LRRC37B, ELF1, CTD-2010I16.1, RP11-271K11.5, TET3, MTCO3P11, BRAF, RP11-411G7.2, IL2RA,
NFAT5, AQP9, HSPBAP1, NCOA1, CXCR6, MLLT10, CPA3, ITGAL, RP11-812I20.2, AP004289.2, CTD-2017C7.3, TRANK1, CDCA4P1, USP34, SLAMF1, JAML, MXD1, IKZF1, DTHD1, BNIP3P40, RPS12P27, CTC-287O8.1, TSHZ2, GRAP2, DDI2,
PRKCH, SYF2P2, ZNF571, ESR2, AC007790.4, PHF12, DAPP1, AC003989.4, TPM3P9, RP11-56B16.1, TRAT1, ARHGEF6, MCTP2, MTRNR2L5, ZNF586, FCMR, HSPE1P28, BRD10, CMA1, TULP4, AC003989.3, SLC12A6, AC092580.2, ASXL2, MTF1,
FABP5P5, SPATA31G1, VPS13D, CLOCK, LCP2, REV1, NCOA2, IRF2, STIM2, FTLP6, CTC-527H23.1, ATP5MFP6, RP11-397P13.6, FOXN3, RP11-56B16.2, ARAP2, ATOSA, ITGAX, AFF1, RP11-526D8.11, MTCYBP3, HELZ, AGO4, IKZF3, RASSF5,
RABGAP1L, ADGRE2, ARID2, CHRM5, RP11-188C12.2, LHFPL2, IL18RAP, PFN1P2, NFATC2, PUM2, MTND5P2, MTND6P5, TRAF3IP3, MTND5P14, BCL2L11, RP11-392A14.9, RP11-667K14.8, RAPH1, TNRC6B, BLTP1, RP11-813P10.1, TESPA1, RP11-332O19.2, MMP19, ZNF852,
SLFN5, GPR141, BMPR2, SLC25A39P1, LRRFIP1, CYLD, ADAM28, FOXP1, QTMAN, POLHP1, PDE4B, DENND1B, CBL, RP11-793H13.12, OR5B21, KCND3, PDSS1P1, MASP2, GCSAM, CD38, ZNF141, LRRC37A15P, ZNF407, CRYZP1, AHR,
MRTFB, EIF4E3, GCNT7, RP11-572F4.1, TMEM131, EBLN2, RAD52, GPR171, NPAS2, RCAN3, RP11-616K22.1, SETD5, LPP, RP11-571F15.2, CNST, MKNK1, RP11-479I16.2, NHSL2, TRBV29OR9-2, KDM7A, SDCBPP1, PEAK1, SAMD3, SIN3A, CTD-2262B20.1,
KLKP1, GAPT, ETV3, RP11-925D8.3, SERINC5, ZNF808, IL16, NANOGP5, TRAJ16, EPS15, BPTF, TMEM154, OR1J1, CDY4P, RFX7, RP11-3K24.3, P2RY8, ABCA1, ATAD2B, MTRNR2L7, RP5-1042K10.12, CFAP44, RP11-453N18.1, ZFC3H1, HNRNPA1P68,
AKNA, NOTCH2NLA, RPL18P10, ZNF160, CTSG, KLHL24, GIT2, P2RY10, ENTPD1, FAM120B, SUMO4, NBEAL1, RPL9P30, CLASP1, INPP4A, RPS16P5, AC073072.1, PIAS1, SPG11, LCOR, GRK3, GPR18, IL7R, INPP4B, IL2RG,
SKIL, NIPBL, RP11-247I13.6, NF1, GSK3B, RP11-170L3.4, RP11-162G10.1, CD53, MYCBP2, GGNBP1, CCSER2, NFKB1, RP11-214K3.5, DUSP18, GS1-115G20.2, NCOA3, SSH2, U51561.1, ZNF611, ZNF708, PRDM1, NPAP1, BRWD3, EFCAB14
